Reperfusion Injury
Homo sapiens, Rat Genome Database disease ontology annotations

Adverse functional, metabolic, or structural changes in ischemic tissues resulting from the restoration of blood flow to the tissue (REPERFUSION), including swelling; HEMORRHAGE; NECROSIS; and damage from FREE RADICALS. The most common instance is MYOCARDIAL REPERFUSION INJURY.

Identifier: DOID:9004009
Synonyms: Ischemia-Reperfusion Injuries; Ischemia Reperfusion Injury; Reperfusion Damage; Reperfusion Damages; Reperfusion Injuries
Parent terms: is a acquired metabolic disease; is a vascular disease; is a ischemia; is a Postoperative Complications
Child terms with annotated genes: transient cerebral ischemia (254); Testis Reperfusion Injury (12); limb reperfusion injury (1); Retina Reperfusion Injury (42); Spinal Cord Reperfusion Injury (13); Chronic Allograft Dysfunction (29); Liver Reperfusion Injury (119); Gastric Reperfusion Injury (2); Skeletal Muscle Reperfusion Injury (3); Ovary Reperfusion Injury (6); Urinary Bladder Reperfusion Injury (1); Kidney Reperfusion Injury (167); Primary Graft Dysfunction (12); Lung Reperfusion Injury (29); Intestinal Reperfusion Injury (43); Myocardial Reperfusion Injury (293)
Further genes annotated only to more specific terms: 518
Evidence codes: EXP inferred from experiment; IDA direct assay; IEP expression pattern; IMP mutant phenotype; ISO sequence orthology

Genes annotated directly (321):
- STAT6: ISO PMID:17880360
- PDE5A: ISO PMID:19474186
- CXCL5 (C-X-C motif chemokine ligand 5): ISO PMID:10655268; ISO PMID:11580116
- S1PR1: ISO PMID:16403835
- ADIPOQ: ISO PMID:18098300
- GRIK5: ISO PMID:17639597
- HSPA5: ISO PMID:22075494
- ADRB2: ISO PMID:14630341; ISO PMID:18336819
- IL6R: ISO from CTD PMID:21940958
- ITGA5: EXP from CTD PMID:16526316
- BIRC5 (baculoviral IAP repeat containing 5): ISO PMID:18159002
- MPO (myeloperoxidase): EXP from CTD PMID:10706834; ISO PMID:21470877
- CD59: ISO PMID:10530491
- EGF: EXP from CTD PMID:16526316 | resistance, IDA PMID:16417467
- BAG3: ISO PMID:12061864
- IL1A: EXP from CTD PMID:23875703
- WNT3A: EXP from CTD PMID:23875703
- SLC34A1: ISO PMID:15775707
- GRIK2: ISO PMID:17639597
- ZNF354A (zinc finger protein 354A): ISO PMID:8382778
- EIF2AK3: ISO PMID:15936177
- EFNA5: EXP from CTD PMID:16526316
- ETS1: EXP from CTD PMID:16526316
- CHAT (choline O-acetyltransferase): EXP from CTD PMID:23075401
- TLR3: ISO PMID:21355876
- VCAM1: ISO PMID:18813897
- CCNE1: ISO PMID:17584601
- STAT2: ISO PMID:17880360
- CFH: ISO PMID:17263982
- ADGRL1: ISO PMID:12225880
- IRAK3: EXP from CTD PMID:25780291
- FOSL2: ISO PMID:15121240
- ALB: ISO PMID:20193666
- FGF7: EXP from CTD PMID:16526316
- NOS2: EXP from CTD PMID:10383581; ISO PMID:11592783; ISO PMID:14599979; 1 more
- ALOX5: EXP from CTD PMID:15266012; ISO PMID:14769366; ISO PMID:19816089
- FGF1: IMP PMID:16635575; ISO PMID:19497570
- SLC9A1: EXP from CTD PMID:19027022; ISO PMID:20337040
- XDH: EXP from CTD PMID:12910483 | treatment, ISO PMID:23403765
- CX3CL1: ISO PMID:19563789
- TICAM1: EXP from CTD PMID:25780291
- MMP9: EXP from CTD PMID:23075401; ISO PMID:16251419; ISO PMID:16551680; 1 more
- PNMT: IEP PMID:21061149
- SCFD1: ISO PMID:9195952
- ADRB1 (adrenoceptor beta 1): ISO PMID:20451506
- VEGFC: ISO PMID:18704465
- ABCG2: ISO PMID:18451542
- C3: ISO PMID:17981193
- PKLR: ISO PMID:17013507
- LDLR: ISO PMID:17288738
- CYP2E1: ISO PMID:21094789
- BAX (BCL2 associated X, apoptosis regulator): ISO PMID:18083315; ISO PMID:18221257
- MANF: ISO PMID:19773801
- MT3: ISO PMID:19635467
- CDKN1B (cyclin dependent kinase inhibitor 1B): ISO PMID:15799773
- PIK3R1: ISO PMID:19100383
- KDR: EXP from CTD PMID:16526316; ISO PMID:17402857
- GH1: treatment, IDA PMID:21439711
- BAD: ISO PMID:18347331
- SERPING1: treatment, IDA PMID:23991040
- GRIN2A: ISO PMID:20350575
- CXCL10: IEP PMID:16709871; ISO PMID:18589091; ISO PMID:19433855
- CXCL2: EXP from CTD PMID:12468449; ISO PMID:10655268; ISO PMID:11580116; 2 more
- MIR148B: EXP from CTD PMID:30308185
- SERPINE2: ISO PMID:8261109
- C3AR1: ISO PMID:15159277
- CYBA: ISO PMID:15148062
- PLAT: EXP from CTD PMID:9472885; ISO PMID:15223382
- SELP: ISO PMID:18521901; ISO PMID:21701413
- PTK2: ISO PMID:17620366
- CTSB: ISO PMID:18938146
- BMPR2: ISO PMID:10996456
- ANG: ISO PMID:19666176
- AGTR2: ISO PMID:22920387
- SLC2A3: ISO PMID:19781384
- TRPC6: treatment, ISO PMID:20554625
- CD40LG: ISO PMID:12388354; ISO PMID:20659085
- VEGFD: EXP from CTD PMID:16526316
- HMGB1: treatment, ISO PMID:22392147
- TNFRSF1A: ISO PMID:17109621
- IGF1: ISO PMID:16306169
- MIF (macrophage migration inhibitory factor): disease progression, ISO PMID:18055556
- PTGES: ISO PMID:12431630; ISO PMID:16864802
- ALOX15: ISO PMID:18635843
- STC1: ISO PMID:15485913
- PPARG: EXP from CTD PMID:12468449
- AQP4: ISO PMID:19806476; ISO PMID:20924629; ISO PMID:20979759; 1 more
- CYSLTR1: ISO PMID:18790177
- CASP3: EXP from CTD PMID:23875703; ISO PMID:18490106 | treatment, ISO PMID:29568770
- ALDOA: ISO PMID:10395295
- TFAM: ISO PMID:22266265
- GNAI2: ISO PMID:11367746
- IL1B: EXP from CTD PMID:10594344
- SLCO1B3: ISO PMID:16858290
- TNF: EXP from CTD PMID:10706834
- SLC8A3: ISO PMID:18037393
- BAG1: ISO PMID:12215270
- PLA2G4A: ISO PMID:1642455
- SELL: ISO PMID:19489247
- TXNRD2: ISO PMID:19128823
- SOD2: EXP from CTD PMID:16682413; IDA PMID:15087276; ISO PMID:15612529
- GPT: EXP from CTD PMID:8215636
- CCNG1: ISO PMID:9698156
- EPHX2: ISO PMID:19471280
- PRSS2: ISO PMID:11062314
- PPARA: EXP from CTD PMID:19151258
- STAT1: ISO PMID:15262323; ISO PMID:17670769
- HGF: EXP from CTD PMID:16526316
- SOD1: EXP from CTD PMID:15364863; ISO PMID:15364863
- TH: IEP PMID:21061149
- C5AR1: ISO PMID:15158333; ISO PMID:15159277
- KEAP1: ISO PMID:18078953; ISO PMID:21075092
- GSTP1: ISO PMID:17142801
- CD40 (CD40 molecule): ISO PMID:12388354
- THBD: ISO PMID:19342415
- TBXAS1: ISO PMID:15000260; ISO PMID:8680115
- TGFBR2: ISO PMID:15613744
- AKT1S1: EXP from CTD PMID:16397181
- ANGPT1: IMP PMID:19885826
- CYP19A1: ISO PMID:21114983
- CSPG4: ISO PMID:17565360
- ERCC1: ISO PMID:19440222
- CCNB1: ISO PMID:18278459
- SULT1E1: EXP from CTD PMID:25922074; ISO PMID:16908442
- IL6ST: EXP from CTD PMID:21940958
- CD44: ISO PMID:16786159; ISO PMID:16891795
- DCC: ISO PMID:17574219
- SLCO1B1: ISO PMID:16858290
- MT2A: ISO PMID:12122050
- CTSG: ISO PMID:17322378
- ENO2 (enolase 2): ISO PMID:17683050
- CCND1: ISO PMID:16718823
- MET: ISO PMID:17113948
- ALOX12: ISO PMID:15518705
- GHRL: EXP from CTD PMID:16581065
- IL13 (interleukin 13): IDA PMID:18354382; ISO PMID:18354382
- GPX1: EXP from CTD PMID:23743330
- CASP6: ISO PMID:15010362
- EP300: ISO PMID:22143029 | treatment, ISO PMID:22143029
- HSPB1: EXP from CTD PMID:19193722
- IL18: ISO PMID:16052682; ISO PMID:19394645
- CXCL12: ISO PMID:18709383
- HRH3: ISO PMID:17169356
- SLK: ISO PMID:12965890
- CASP8: EXP from CTD PMID:23875703
- IL10: EXP from CTD PMID:18460982; IDA PMID:16141682; ISO PMID:12388354; 1 more
- ADM: ISO PMID:17263982
- EPHA2: ISO PMID:16735461
- ADCYAP1R1 (ADCYAP receptor type I): ISO PMID:19647005
- PTEN: EXP from CTD PMID:19038262; ISO PMID:17239858
- FOSL1: ISO PMID:15306117
- TLR4 (toll like receptor 4): EXP from CTD PMID:25780291; ISO PMID:17126102; ISO PMID:19473433
- STAT5A: ISO PMID:17880360
- JAK2: ISO PMID:20440769
- CDKN1A: EXP from CTD PMID:16968891; ISO PMID:10451498
- MT-ATP8: ISO PMID:20450733
- SLC6A11: ISO PMID:13678673
- ADORA2A: EXP from CTD PMID:27757725; ISO PMID:17937935
- TP53 (tumor protein p53): ISO PMID:17661174
- RELA: EXP from CTD PMID:20302854; ISO PMID:18621400
- PLAU: EXP from CTD PMID:15181847; ISO PMID:18586014; ISO PMID:19663807
- AIF1: ISO PMID:16500929
- AOC3: ISO PMID:16339390
- TXNRD1: ISO PMID:19128823; ISO PMID:19409971
- BID: ISO PMID:19888517
- TIMP3: ISO PMID:17551674
- CYBB: EXP from CTD PMID:19193722; ISO PMID:16766636
- SPP1 (secreted phosphoprotein 1): ISO PMID:20548025
- PPP3CB: ISO PMID:14615291
- PTAFR: ISO PMID:12812996 | treatment, ISO PMID:11139461
- JUN: EXP from CTD PMID:7922267
- CAV1: ISO PMID:17293479
- PLAUR (plasminogen activator, urokinase receptor): ISO PMID:18606671
- GAST: EXP from CTD PMID:10594344
- PINK1: EXP from CTD PMID:35312153
- OPRM1 (opioid receptor mu 1): ISO PMID:17360495
- EDN1: EXP from CTD PMID:17470888; ISO PMID:18722366
- ITGA2B (integrin subunit alpha 2b): ISO PMID:11705748
- SOCS3 (suppressor of cytokine signaling 3): ISO PMID:12437578
- SRC: ISO PMID:20197063
- PARP1: EXP from CTD PMID:15696051; ISO PMID:21850691; ISO PMID:9390645
- OGA: ISO PMID:16899550
- PCSK2: ISO PMID:19142196
- GSR: treatment, ISO PMID:24904723
- CCL2: EXP from CTD PMID:12468449 | treatment, ISO PMID:22611311
- EDNRB: ISO PMID:18722366
- ARG1: ISO PMID:17023552
- CCR1: ISO PMID:20410256
- TRPM7 (transient receptor potential cation channel subfamily M member 7): ISO PMID:18395621
- MAPK8IP3 (mitogen-activated protein kinase 8 interacting protein 3): ISO PMID:16805806
- MBL1P: ISO PMID:15509537; ISO PMID:16982912
- TXN: ISO PMID:19128823
- THY1: EXP from CTD PMID:23075401
- AGT: EXP from CTD PMID:23875703
- MT-ATP6: ISO PMID:20450733
- CAST: ISO PMID:11035539
- SOD3: ISO PMID:15778274
- ADORA2B: EXP from CTD PMID:27757725
- BMP6: ISO PMID:11245809
- ADGRL3 (adhesion G protein-coupled receptor L3): ISO PMID:12225880
- SLC2A1: ISO PMID:19781384
- NOX4: ISO PMID:18438942
- CCL11: ISO PMID:9665468
- PTK2B: ISO PMID:15970382
- BSG: ISO PMID:16029217
- KLK1: ISO PMID:12746231
- MUC1: ISO PMID:23977093
- MB: IDA PMID:12788661
- PPP3CA: ISO PMID:14762344
- HMGCR: ISO PMID:16009498; ISO PMID:18398369; ISO PMID:21724106
- VIP: ISO PMID:21693218
- TXN2: ISO PMID:19128823
- SIGMAR1 (sigma receptor chaperone 1): ameliorates, ISO PMID:16580663
- KCNJ8: ISO PMID:10708603
- HMOX1: EXP from CTD PMID:12352873; ISO PMID:12919086; ISO PMID:19885035
- SLC30A4: ISO PMID:18289514
- F2: ISO PMID:20705928
- SOCS4: ISO PMID:17880360
- PLD2: ISO PMID:17024567; ISO PMID:17393174
- THBS1: EXP from CTD PMID:16526316
- VIM: EXP from CTD PMID:23075401
- TERT: EXP from CTD PMID:16968891
- SELE: EXP from CTD PMID:17112405; ISO PMID:19489247
- HSPA1B: IEP PMID:10965299; ISO PMID:10550516
- HSPA1A: EXP from CTD PMID:7922267
- HSPA8: EXP from CTD PMID:10216529
- STAT3: EXP from CTD PMID:21940958
- IFNG: ISO PMID:19514843
- CXCR3: ISO PMID:18589091
- ICAM1: EXP from CTD PMID:11557319
- SFTPC (surfactant protein C): ISO PMID:20560845
- CDC42: ISO PMID:17161586
- LEP: ISO PMID:21086559
- PTGS2: EXP from CTD PMID:10588920; ISO PMID:16247333; ISO PMID:21394482; 1 more
- CASP12: ISO PMID:18273070
- CXCL6: ISO PMID:10655268; ISO PMID:11580116
- FOS: EXP from CTD PMID:7922267; ISO PMID:15121240
- CCL3 (C-C motif chemokine ligand 3): EXP from CTD PMID:15829914
- MBL2: IDA PMID:15882434; ISO PMID:15509537
- FGF2: EXP from CTD PMID:16526316
- TJP1: ISO PMID:19374856; ISO PMID:19929946
- STC2: ISO PMID:15485913
- NOS1: ISO PMID:17451676
- ID3: EXP from CTD PMID:16526316
- CD2AP: ISO PMID:16088078
- ASS1: resistance, ISO PMID:17198704
- DSG1: ISO PMID:19500802
- BDNF: ISO PMID:20554625
- MAP2: ISO PMID:21948028
- CXCL8: EXP from CTD PMID:12865660
- GRIA1: ISO PMID:20408958
- PECAM1: ISO PMID:12121711; ISO PMID:21872880; ISO PMID:22382321
- P2RY2: EXP from CTD PMID:26070527
- MAPK9: EXP from CTD PMID:19667931
- EEF2: ISO PMID:15211596
- CXCL1: EXP from CTD PMID:16526316; ISO PMID:10655268; ISO PMID:20160675
- S100B: ISO PMID:18840784
- CASP1: ISO PMID:17845807
- ASL: resistance, ISO PMID:17198704
- INPP5D: EXP from CTD PMID:25780291
- GJB1: EXP from CTD PMID:25530438
- SLPI: EXP from CTD PMID:8215636
- ABCC5 (ATP binding cassette subfamily C member 5): ISO PMID:16997484
- EFNB2: EXP from CTD PMID:16526316
- NES: ISO PMID:17569338
- BECN1: ISO PMID:22306244
- CYSLTR2: ISO PMID:21664436
- SOCS1: EXP from CTD PMID:25780291
- MDK: ISO PMID:15780085
- EIF2S1 (eukaryotic translation initiation factor 2 subunit alpha): ISO PMID:15936177
- APEX1: ISO PMID:18373555
- SLC8A2: ISO PMID:18037393
- MMP3: ISO PMID:15099024
- BCL2: EXP from CTD PMID:15449323
- CAT: EXP from CTD PMID:16682413; ISO PMID:19196076; ISO PMID:20888583
- ADCYAP1: ISO PMID:19647005
- AKT1 (AKT serine/threonine kinase 1): ISO PMID:21351045
- SI: ISO PMID:9724271
- CYP3A5: ISO from CTD PMID:22749977
- GLUD1: ISO PMID:7808037
- BTG2 (BTG anti-proliferation factor 2): ISO PMID:9712737
- STAT5B: ISO PMID:17880360
- IL12A: EXP from CTD PMID:16526316
- HBEGF: EXP from CTD PMID:7635938
- CASP9: treatment, ISO PMID:29568770
- ABCB1: ISO from CTD PMID:22749977
- FAS: treatment, ISO PMID:29568770
- ACE: ISO PMID:20436217
- CD55: ISO PMID:20403613
- NOD2: ISO PMID:20107953
- IL6: EXP from CTD PMID:15829914; ISO PMID:20659747; ISO PMID:20680426
- PRSS1: ISO PMID:11062314
- APAF1: ISO PMID:18205898
- CD36: EXP from CTD PMID:16526316
- GNAI3: ISO PMID:11367746
- CNR1: ISO PMID:19372445
- ITGB3: ISO PMID:11705748
- TMBIM6 (transmembrane BAX inhibitor motif containing 6): ISO PMID:18005084
- PRKCA: ISO PMID:17905752
- OXT: ISO PMID:18403049
- EDN2: ISO PMID:1479622
- CLDN4: ISO PMID:17375208
- MYD88: EXP from CTD PMID:25780291
- C5: ISO PMID:15158333
- P2RX7: EXP from CTD PMID:26070527
- CXCL9: ISO PMID:19433855
- MAPK8: EXP from CTD PMID:20302854; ISO PMID:16699462
- CCL5: ISO PMID:15542513; ISO PMID:19558673
- EGR1: EXP from CTD PMID:12468449; ISO PMID:16488723; ISO PMID:16551742; 1 more
- TLR2: EXP from CTD PMID:25780291; ISO PMID:15912106
- PLA2G2A: EXP from CTD PMID:12967936
- OTC: ISO PMID:1499453
- SLC8A1: ISO PMID:18037393
- EIF2A: EXP from CTD PMID:19041636
- PTGS1: EXP from CTD PMID:10594344; IDA PMID:16385084
- IRF1: ISO PMID:12437578
- NOS3: EXP from CTD PMID:21968084
- MT-CYB: ISO PMID:7692737
- HIF1A (hypoxia inducible factor 1 subunit alpha): treatment, ISO PMID:16465055; ISO PMID:23816242
- SIRT7: EXP from CTD PMID:28675767
- GRIN2B: ISO PMID:20350575

Shown not to apply (1):
- MC1R (melanocortin 1 receptor)
